Relations of Saccharomyces cerevisiae MRPL37 in curated interaction databases, through Pathway Commons

MRPL37 interacts with CCR4 (BioGRID) [PMID 29158339]; MRPL11 (IntAct/BioGRID) [PMID 16554755]; MRPL19 (IntAct/BioGRID) [PMID 16554755]; NAB2 (BioGRID) [PMID 19840948]; SLF1 (BioGRID) [PMID 22271760].
MRPL37 is in a complex with MRPL1 (IntAct) [PMID 14681455, 25609543, 28154081]; MRPL10 (IntAct) [PMID 14681455, 25609543, 28154081]; MRPL11 (IntAct) [PMID 14681455, 25609543, 28154081]; MRPL13 (IntAct) [PMID 14681455, 25609543, 28154081]; MRPL15 (IntAct) [PMID 14681455, 25609543, 28154081]; MRPL16 (IntAct) [PMID 14681455, 25609543, 28154081]; MRPL17 (IntAct) [PMID 14681455, 25609543, 28154081]; MRPL19 (IntAct) [PMID 14681455, 25609543, 28154081]; MRPL20 (IntAct) [PMID 14681455, 25609543, 28154081]; MRPL22 (IntAct) [PMID 14681455, 25609543, 28154081]; MRPL23 (IntAct) [PMID 14681455, 25609543, 28154081]; MRPL24 (IntAct) [PMID 14681455, 25609543, 28154081]; MRPL27 (IntAct) [PMID 14681455, 25609543, 28154081]; MRPL28 (IntAct) [PMID 14681455, 25609543, 28154081]; MRPL3 (IntAct) [PMID 14681455, 25609543, 28154081]; MRPL32 (IntAct) [PMID 14681455, 25609543, 28154081]; MRPL33 (IntAct) [PMID 14681455, 25609543, 28154081]; MRPL35 (IntAct) [PMID 14681455, 25609543, 28154081]; MRPL36 (IntAct) [PMID 14681455, 25609543, 28154081]; MRPL38 (IntAct) [PMID 14681455, 25609543, 28154081]; MRPL39 (IntAct) [PMID 14681455, 25609543, 28154081]; MRPL4 (IntAct) [PMID 14681455, 25609543, 28154081]; MRPL40 (IntAct) [PMID 14681455, 25609543, 28154081]; MRPL44 (IntAct) [PMID 14681455, 25609543, 28154081]; MRPL49 (IntAct) [PMID 14681455, 25609543, 28154081].
MRPL37 is in a complex with MRPL50 (IntAct) [PMID 14681455, 25609543, 28154081]; MRPL51 (IntAct) [PMID 14681455, 25609543, 28154081]; MRPL9 (IntAct) [PMID 14681455, 25609543, 28154081].